Thermus sp.: curated Gene Ontology annotations
Source: UniProt-GOA
Evidence codes: EXP inferred from experiment

beta-galactosidase activity (molecular function, GO:0004565)
- bgaA (Beta-galactosidase BgaA): enables, EXP PMID:15748760; enables, EXP PMID:9603833
